# Juvenile Neuronal Ceroid Lipofuscinosis

Organism: Homo sapiens
Source: Harmonizome dataset DisGeNET Gene-Disease Associations
Set type: disease
Association: gene-disease associations curated from genetic association studies
Measurement: genetic association by data aggregation from genome-wide association and other genetic association studies

Genes (49):
- ACLY (ATP citrate lyase)
- ACP2 (acid phosphatase 2, lysosomal)
- ACTB (actin beta)
- AFP (alpha fetoprotein)
- AGFG1 (ArfGAP with FG repeats 1)
- APP (amyloid beta precursor protein)
- ATP13A2 (ATPase cation transporting 13A2)
- ATP5F1E (ATP synthase F1 subunit epsilon)
- ATP5MC1 (ATP synthase membrane subunit c locus 1)
- BCL2 (BCL2 apoptosis regulator)
- BTN1A1 (butyrophilin subfamily 1 member A1)
- CAPN3 (calpain 3)
- CAPN8 (calpain 8)
- CASP1 (caspase 1)
- CASR (calcium sensing receptor)
- CLCN3 (Cl-/H+ antiporter 3)
- CLCN6 (Cl-/H+ antiporter 6)
- CLN3 (CLN3 lysosomal/endosomal transmembrane protein, battenin)
- CLN5 (CLN5 lysosomal BMP synthase)
- CLN6 (CLN6 transmembrane ER protein)
- CLN8 (CLN8 transmembrane ER and ERGIC protein)
- CSTB (cystatin B)
- CTSD (cathepsin D)
- EPM2A (EPM2A glucan phosphatase, laforin)
- ERG (ETS transcription factor ERG)
- FXN (frataxin)
- GAD1 (glutamate decarboxylase 1)
- GAD2 (glutamate decarboxylase 2)
- HOOK1 (hook microtubule tethering protein 1)
- HP (haptoglobin)
- IL1B (interleukin 1 beta)
- KCNIP3 (potassium voltage-gated channel interacting protein 3)
- LAMP2 (lysosome associated membrane protein 2)
- MAPK3 (mitogen-activated protein kinase 3)
- MFSD8 (major facilitator superfamily domain containing 8)
- NPPA (natriuretic peptide A)
- NUCLEOLIN (nucleolin multifunctional protein)
- PKD1 (polycystin 1, transient receptor potential channel interacting)
- POTEF (POTE ankyrin domain family member F)
- PPT1 (palmitoyl-protein thioesterase 1)
- SMN2 (survival of motor neuron 2, centromeric)
- SPN (sialophorin)
- SULT1A1 (sulfotransferase family 1A member 1)
- SULT1A3 (sulfotransferase family 1A member 3)
- SULT1A4 (sulfotransferase family 1A member 4)
- TG (thyroglobulin)
- TPP1 (tripeptidyl peptidase 1)
- TRIP10 (thyroid hormone receptor interactor 10)
- YIF1A (Yip1 interacting factor homolog A, membrane trafficking protein)

Link: https://www.disgenet.org/browser/0/1/0/C0751383
